Transcription factor: ZEB1 (zinc finger E-box binding homeobox 1)
Species: Homo sapiens
Database: ChEA3 tissue library, endocrine glands
Content: genes co-expressed with the factor in samples of this tissue

Co-expressed genes (299):
EYA4, AGO2, H3C13, GPATCH2L, USP31, CTD-2116N17.1, TFPI, RNF2, H2BC18, KPNA6, LINC01347, H3C15, H3C14, C5orf34, HDX, UHRF2, RP11-145E5.5, OBI1, SPTLC1P1, MOB1A, C21orf91, DNM1P51, RP11-100G15.12, WRN, NBPF15,
ZMYM4, NUP133, LPAR1, TBX15, THSD1, DONSON, CSPG4P11, QKI, H3C1, CTDSPL2, PTEN, BEND3P1, CSNK1G1, OGFRL1, KCTD4, SFT2D2, MBNL1, BDNF, NOTCH2NLA, FBXO32, H1-4, MORC3, RP11-157K17.5, RIC1, STK4,
TRPS1, FBXL13, TAOK1, DUXAP9, DPYD, ANKRD28, USP53, TIMM23B, DCTN5, RSU1P3, ANKRD17, RC3H1, RBM15, LPP, CCDC18, KIRREL1, WDR36, SLCO5A1, PPP3CC, DSE, MFAP3, CSNK1A1, C3orf38, SMG1, SMCHD1,
GNB4, PPP1R12A, H2BC4, USP24, CLIC4, KDM7A, PTAR1, LCORL, HSPA14, AMOTL1, ARHGAP11B, FGF7, H2BC5, ZDHHC20, PTBP3, FGF14, ADAM20P1, PTCH2, SERTAD4BP, RP11-74C1.2, ZNF267, LEMD3, EPC1, YTHDF3, NBPF9,
RELL1, FSBP, RP11-673D15.9, ZNF800, SPDYE6, HMCN1, PCBP2P1, TNPO1, H2BC3, IRAK3, OTULIN, USP3, XPO4, H2BC17, CTC-527H23.1, PDE12, MUSK, UAP1, ABCC9, CSPG4, USP25, RELT, STAG1, MRPS6P2, RAPGEF6,
KLHL11, DIP2C-AS1, ZNF460, RRN3, ULK4P3, HMCN2, REV3L, RCC1, ST3GAL1P1, RP11-123C21.3, ARIH1, RP11-170L3.4, STARD8, SEPTIN7P6, TET2, ZNF586, TAS2R18P, SEMA5A, ZNF442, RP11-15H20.8, SLC1A3, RBM24, ADAM21, MYSM1, H2AC6,
NBPF19, FAM91A1, CNTRL, HEATR1, UBE3A, FXYD2, ZFAT, ZNF695, SEMA3C, XPO1, SENP1, TSNAX-DISC1, SCN3A, ZMYM1, FDPSP7, AC130709.1, LAMC1, H2BC12L, ZNF644, RPS6KB1, RP11-225N10.3, RP11-504P24.3, DOCK4, HAUS2, H2BC13,
SNX30, PRKD3, RBM27, LINC00680, ZNF805, ZNF484, INHCAP, HECTD2, PRICKLE2, ZNF292, STARD9, SMURF1, SPOPL, BEND6, NUP160, ZBTB10, HAPSTR1, STARD5, STX6, AC092641.2, EAF1, BEND3P3, BX004987.1, PHF24, ZNF281,
RLIM, EBF1, H2AC21, IMPA1, MGAM, PMM2, TMPRSS15, MINDY2, RP11-458D21.5, FRYL, SHOX2, CTTNBP2NL, AK4, RTTN, ULK4P2, MKLN1, CCNH, ODF2, RP11-950K24.2, KLHL20, FOXK1, FHIP2A, EXOSC10, CSNK2A1, GPR52,
OR7E38P, ZNF700, LTN1, GNA13, RIF1, PTPDC1, ADAM20, KATNAL1, RP11-393I2.2, BAZ1A, ANKRD36C, RP11-30L15.4, MMP16, H2AC11, MAK16, H3C2, PRKDC, ZNF609, H2BP1, RP4-814D15.1, EPHA5, TBC1D8, DUXAP8, CHTOP, RP11-1023L17.1,
YY1, H4C8, ZNF823, YAP1, ZNF410, JRK, RPS6KC1, RALGAPA1P1, LSG1, NEMP1, IPO11, POLR3D, RP11-114M5.1, LNPEP, H3C7, CREB1, PRKAG2, LIN7C, FERMT2, ERVK3-1, EPB41L2, ZNF8-ERVK3-1, CHD1, RASAL2, DDX6,
CDK2, FERP1, ERBIN, CBL, KRT18P60, PAXBP1, CASP8AP2, ELL, H2BC9, ZBTB11, CELF1, PDE4D, CEP170, DIAPH2, RP1-224A6.8, KCNE4, TET1, RP11-451F14.1, MASTL, PPP2R1B, AP004290.1, MME, TLN2, DUTP2
